Disease: chikungunya
Species: Mus musculus
Database: Rat Genome Database disease ontology annotations
Description: A viral infectious disease that results in infection located in joint, has material basis in Chikungunya virus (Alphavirus chikungunya), which is transmitted by Aedes mosquito bite. The infection has symptom fever, has symptom arthralgia, and has symptom maculopapular rash.
Identifier: DOID:0050012
Synonyms: chikungunya fever; Chikungunya Virus Infection; Chikungunya Virus Infections
Parent terms: is a Alphavirus Infections
Evidence codes: IMP mutant phenotype; ISO sequence orthology

Genes annotated directly (3):
- Bst2 (bone marrow stromal cell antigen 2): IMP PMID:25053563
- Cxcl15 (C-X-C motif chemokine ligand 15): ISO PMID:31365117
- H2-Ab1 (histocompatibility 2, class II antigen A, beta 1): susceptibility, ISO PMID:23710940
